Organism: Mus musculus (genes given as human orthologs)
Source: Harmonizome dataset MPO Gene-Phenotype Associations
Set type: phenotype
Association: gene-phenotype associations from phenotyping studies of knockout mice
Measurement: association by various assays depending on phenotype

Genes (11):
- CFTR (CF transmembrane conductance regulator)
- ANTXR2 (ANTXR cell adhesion molecule 2)
- TP63 (tumor protein p63)
- FANCL (FA complementation group L)
- KISS1R (KISS1 receptor)
- OVOL1 (ovo like transcriptional repressor 1)
- PAX8 (paired box 8)
- LHFPL2 (LHFPL tetraspan subfamily member 2)
- BRCA1 (BRCA1 DNA repair associated)
- LOXL1 (lysyl oxidase like 1)
- HOXA13 (homeobox A13)

Gene set: abnormal uterine cervix morphology
any structural anomaly of the lower opening of the uterus to the vagina (Mammalian Phenotype Ontology, MP_0001135)
Link: http://www.informatics.jax.org/searches/Phat.cgi?id=MP:0001135
